Organism: Homo sapiens
Source: Enrichr library DisGeNET
Set type: genes associated with a disease
Resource: https://www.disgenet.org

Genes (72):
- SSTR4 (somatostatin receptor 4)
- PER3 (period circadian regulator 3)
- HCRT (hypocretin neuropeptide precursor)
- ABCB1 (ATP binding cassette subfamily B member 1)
- CYP2A6 (cytochrome P450 family 2 subfamily A member 6)
- TACR1 (tachykinin receptor 1)
- CRP (C-reactive protein)
- FOS (Fos proto-oncogene, AP-1 transcription factor subunit)
- CHRM5 (cholinergic receptor muscarinic 5)
- NPTX2 (neuronal pentraxin 2)
- CCKBR (cholecystokinin B receptor)
- MMP9 (matrix metallopeptidase 9)
- IFNA2 (interferon alpha 2)
- ADH1B (alcohol dehydrogenase 1B (class I), beta polypeptide)
- HTR2C (5-hydroxytryptamine receptor 2C)
- PER2 (period circadian regulator 2)
- CHRNA5 (cholinergic receptor nicotinic alpha 5 subunit)
- ADORA2A (adenosine A2a receptor)
- LMO3 (LIM domain only 3)
- CHRNB2 (cholinergic receptor nicotinic beta 2 subunit)
- CHRNA7 (cholinergic receptor nicotinic alpha 7 subunit)
- MAPK3 (mitogen-activated protein kinase 3)
- GNAO1 (G protein subunit alpha o1)
- BCL2 (BCL2 apoptosis regulator)
- REN (renin)
- PER1 (period circadian regulator 1)
- GRIA2 (glutamate ionotropic receptor AMPA type subunit 2)
- NPY (neuropeptide Y)
- NOS2 (nitric oxide synthase 2)
- ADORA1 (adenosine A1 receptor)
- GNAS (GNAS complex locus)
- CREB1 (cAMP responsive element binding protein 1)
- SLC6A4 (solute carrier family 6 member 4)
- PNOC (prepronociceptin)
- FAAH (fatty acid amide hydrolase)
- CHRNA3 (cholinergic receptor nicotinic alpha 3 subunit)
- GRIA1 (glutamate ionotropic receptor AMPA type subunit 1)
- HTR1B (5-hydroxytryptamine receptor 1B)
- SLC6A1 (solute carrier family 6 member 1)
- DIS3 (DIS3 exosome endoribonuclease and 3'-5' exoribonuclease)
- ARL6IP5 (ARF like GTPase 6 interacting protein 5)
- BDNF (brain derived neurotrophic factor)
- MTHFR (methylenetetrahydrofolate reductase)
- AVP (arginine vasopressin)
- POMC (proopiomelanocortin)
- CHRNB4 (cholinergic receptor nicotinic beta 4 subunit)
- GNAI1 (G protein subunit alpha i1)
- NPY2R (neuropeptide Y receptor Y2)
- OPRM1 (opioid receptor mu 1)
- OPRK1 (opioid receptor kappa 1)
- PRL (prolactin)
- HRH1 (histamine receptor H1)
- CRH (corticotropin releasing hormone)
- CYP3A4 (cytochrome P450 family 3 subfamily A member 4)
- ADCY1 (adenylate cyclase 1)
- DRD4 (dopamine receptor D4)
- HRH2 (histamine receptor H2)
- ADH4 (alcohol dehydrogenase 4 (class II), pi polypeptide)
- OPRL1 (opioid related nociceptin receptor 1)
- CHRNA4 (cholinergic receptor nicotinic alpha 4 subunit)
- UGT2B7 (UDP glucuronosyltransferase family 2 member B7)
- SST (somatostatin)
- MAPK1 (mitogen-activated protein kinase 1)
- CHRNA6 (cholinergic receptor nicotinic alpha 6 subunit)
- HCRTR1 (hypocretin receptor 1)
- ADCY8 (adenylate cyclase 8)
- GRIN2A (glutamate ionotropic receptor NMDA type subunit 2A)
- DBH (dopamine beta-hydroxylase)
- CNR1 (cannabinoid receptor 1)
- SLC6A3 (solute carrier family 6 member 3)
- OPRD1 (opioid receptor delta 1)
- DRD2 (dopamine receptor D2)

Gene list: Withdrawal Symptoms
